Organism: Homo sapiens
Source: miEAA, NPInter mature

microRNAs (16):
- hsa-miR-520a-3p
- hsa-miR-1243
- hsa-miR-548u
- hsa-miR-3154
- hsa-miR-1207-3p
- hsa-miR-3153
- hsa-miR-759
- hsa-miR-665
- hsa-miR-552-3p
- hsa-miR-3136-5p
- hsa-miR-4252
- hsa-miR-1909-3p
- hsa-miR-3144-3p
- hsa-miR-93-3p
- hsa-miR-508-3p
- hsa-miR-4299

microRNA set: APOL3
